Organism: Mus musculus
Source: miEAA, miRPathDB GO Biological process mature

microRNAs (5):
mmu-miR-135a-5p, mmu-miR-135b-5p, mmu-miR-1948-3p, mmu-miR-27a-5p, mmu-miR-3058-5p

microRNA set: generation of neurons
